# regulation of circadian rhythm (GO:0042752)

Organism: Homo sapiens
Source: miEAA, GO Annotations indirect mature

microRNAs (1118):
hsa-miR-4672, hsa-miR-10a-3p, hsa-miR-1206, hsa-miR-7161-3p, hsa-miR-411-3p, hsa-miR-4320, hsa-miR-3151-3p, hsa-let-7g-3p, hsa-miR-4450, hsa-miR-1305, hsa-miR-877-3p, hsa-miR-4468, hsa-miR-938, hsa-miR-1197, hsa-miR-6884-3p, hsa-miR-570-5p, hsa-miR-4677-3p, hsa-miR-652-3p, hsa-miR-106b-3p, hsa-miR-4795-3p, hsa-miR-520f-3p, hsa-miR-6762-5p, hsa-miR-6774-5p, hsa-miR-128-3p, hsa-miR-4645-5p,
hsa-miR-4503, hsa-miR-5003-3p, hsa-miR-5011-5p, hsa-miR-5692c, hsa-miR-6845-5p, hsa-miR-381-3p, hsa-miR-320b, hsa-miR-1298-5p, hsa-miR-5690, hsa-miR-548j-3p, hsa-miR-1283, hsa-miR-4662b, hsa-miR-490-3p, hsa-miR-6715a-3p, hsa-miR-4501, hsa-miR-4775, hsa-miR-3152-3p, hsa-miR-6864-5p, hsa-miR-3064-5p, hsa-miR-3129-3p, hsa-miR-484, hsa-miR-548az-5p, hsa-miR-335-5p, hsa-miR-548ah-3p, hsa-miR-6753-5p,
hsa-miR-1248, hsa-miR-29a-3p, hsa-miR-583, hsa-let-7f-5p, hsa-miR-4729, hsa-miR-3662, hsa-miR-3667-3p, hsa-miR-3668, hsa-miR-8485, hsa-miR-3136-3p, hsa-miR-323a-3p, hsa-miR-942-5p, hsa-miR-769-3p, hsa-miR-4520-3p, hsa-miR-4280, hsa-miR-374b-5p, hsa-miR-635, hsa-miR-4524a-5p, hsa-miR-130b-5p, hsa-miR-489-3p, hsa-miR-297, hsa-miR-4418, hsa-miR-6884-5p, hsa-miR-6875-3p, hsa-miR-4306,
hsa-miR-132-3p, hsa-miR-501-5p, hsa-miR-5089-5p, hsa-miR-6745, hsa-miR-4720-3p, hsa-miR-4281, hsa-miR-106a-5p, hsa-miR-6823-5p, hsa-miR-548f-5p, hsa-miR-378a-5p, hsa-miR-6727-3p, hsa-miR-5582-3p, hsa-miR-625-3p, hsa-miR-8073, hsa-miR-3658, hsa-miR-3122, hsa-miR-148a-5p, hsa-miR-6126, hsa-miR-6859-5p, hsa-miR-450a-2-3p, hsa-miR-6812-5p, hsa-miR-155-3p, hsa-miR-509-3-5p, hsa-miR-548s, hsa-miR-3179,
hsa-miR-6822-5p, hsa-miR-195-3p, hsa-miR-4271, hsa-miR-6715b-5p, hsa-miR-30b-5p, hsa-miR-8063, hsa-miR-5688, hsa-miR-548a-3p, hsa-miR-515-3p, hsa-miR-302d-5p, hsa-miR-4722-5p, hsa-miR-301b-3p, hsa-miR-4325, hsa-let-7a-5p, hsa-miR-101-3p, hsa-miR-3163, hsa-miR-5572, hsa-miR-23c, hsa-miR-5702, hsa-miR-9500, hsa-miR-18b-5p, hsa-miR-4699-5p, hsa-miR-204-5p, hsa-miR-5186, hsa-miR-379-3p,
hsa-miR-183-5p, hsa-miR-548au-3p, hsa-miR-4728-5p, hsa-miR-3939, hsa-miR-1910-5p, hsa-miR-10b-5p, hsa-miR-548ba, hsa-miR-8064, hsa-miR-6868-3p, hsa-miR-4699-3p, hsa-miR-1294, hsa-miR-7113-5p, hsa-miR-93-5p, hsa-miR-4438, hsa-miR-23b-3p, hsa-miR-196a-3p, hsa-miR-3622b-3p, hsa-miR-29c-3p, hsa-miR-5197-3p, hsa-miR-6749-3p, hsa-miR-548az-3p, hsa-miR-31-5p, hsa-miR-4698, hsa-miR-544b, hsa-miR-493-5p,
hsa-miR-6860, hsa-miR-519c-3p, hsa-miR-3170, hsa-miR-603, hsa-miR-6780a-5p, hsa-miR-4709-5p, hsa-miR-378a-3p, hsa-miR-450b-3p, hsa-miR-4802-5p, hsa-miR-7108-5p, hsa-miR-23a-5p, hsa-miR-4714-5p, hsa-miR-4722-3p, hsa-miR-128-2-5p, hsa-miR-216a-5p, hsa-miR-494-3p, hsa-miR-3149, hsa-miR-219a-2-3p, hsa-miR-4528, hsa-miR-6845-3p, hsa-miR-211-5p, hsa-miR-1229-3p, hsa-miR-5001-3p, hsa-miR-1266-5p, hsa-miR-548aj-3p,
hsa-miR-6807-5p, hsa-miR-149-5p, hsa-miR-1301-3p, hsa-miR-4483, hsa-miR-548f-3p, hsa-miR-1273h-3p, hsa-miR-4495, hsa-miR-92b-3p, hsa-miR-4491, hsa-miR-495-5p, hsa-miR-103a-3p, hsa-miR-4650-3p, hsa-miR-302a-3p, hsa-let-7g-5p, hsa-miR-3681-3p, hsa-miR-3124-3p, hsa-miR-4701-5p, hsa-miR-495-3p, hsa-miR-6811-3p, hsa-miR-1273c, hsa-miR-223-3p, hsa-miR-4506, hsa-miR-372-3p, hsa-miR-99b-3p, hsa-miR-4639-5p,
hsa-miR-138-5p, hsa-miR-6089, hsa-miR-6882-5p, hsa-miR-3942-5p, hsa-miR-4478, hsa-miR-2682-5p, hsa-miR-3689b-3p, hsa-miR-34a-3p, hsa-miR-4717-5p, hsa-miR-4512, hsa-miR-4786-5p, hsa-miR-3153, hsa-miR-4799-5p, hsa-miR-199b-3p, hsa-miR-4455, hsa-miR-147a, hsa-miR-4469, hsa-miR-4529-5p, hsa-miR-3620-3p, hsa-miR-129-5p, hsa-miR-7161-5p, hsa-miR-4322, hsa-miR-107, hsa-miR-3115, hsa-miR-6768-5p,
hsa-miR-382-3p, hsa-miR-3654, hsa-miR-3714, hsa-miR-3936, hsa-miR-1303, hsa-miR-4448, hsa-miR-17-5p, hsa-miR-6069, hsa-miR-186-3p, hsa-miR-921, hsa-miR-34a-5p, hsa-miR-6755-5p, hsa-miR-6768-3p, hsa-miR-6861-5p, hsa-miR-125b-5p, hsa-miR-30c-2-3p, hsa-miR-302e, hsa-miR-4719, hsa-miR-552-5p, hsa-miR-4524a-3p, hsa-miR-541-5p, hsa-miR-7851-3p, hsa-miR-4733-3p, hsa-miR-3187-3p, hsa-miR-4500,
hsa-miR-6513-5p, hsa-miR-6879-3p, hsa-miR-302b-5p, hsa-miR-6799-5p, hsa-miR-186-5p, hsa-miR-5580-3p, hsa-miR-3944-5p, hsa-miR-33a-5p, hsa-miR-452-3p, hsa-miR-100-3p, hsa-miR-324-5p, hsa-miR-6825-5p, hsa-miR-200a-5p, hsa-miR-206, hsa-miR-449c-5p, hsa-miR-27b-5p, hsa-miR-6073, hsa-miR-320a-3p, hsa-miR-4328, hsa-miR-4750-3p, hsa-miR-659-3p, hsa-miR-6499-3p, hsa-miR-4793-3p, hsa-miR-7151-3p, hsa-miR-373-5p,
hsa-miR-26b-3p, hsa-miR-95-5p, hsa-miR-1246, hsa-miR-605-3p, hsa-miR-4539, hsa-miR-619-5p, hsa-miR-581, hsa-miR-3180-5p, hsa-miR-29b-1-5p, hsa-miR-4303, hsa-miR-181b-5p, hsa-miR-6754-3p, hsa-miR-1539, hsa-miR-6873-3p, hsa-miR-4284, hsa-miR-485-3p, hsa-miR-6733-5p, hsa-miR-4263, hsa-miR-3618, hsa-miR-23b-5p, hsa-miR-410-3p, hsa-miR-3167, hsa-miR-4801, hsa-miR-5006-3p, hsa-miR-6793-3p,
hsa-miR-6885-3p, hsa-miR-4685-5p, hsa-miR-514b-5p, hsa-miR-6867-5p, hsa-miR-1304-3p, hsa-miR-656-3p, hsa-miR-4522, hsa-miR-6818-5p, hsa-miR-488-5p, hsa-miR-574-5p, hsa-miR-3192-5p, hsa-miR-4295, hsa-miR-5681a, hsa-miR-4471, hsa-miR-6742-3p, hsa-miR-4668-5p, hsa-miR-1470, hsa-miR-100-5p, hsa-miR-4692, hsa-miR-548an, hsa-miR-4693-3p, hsa-miR-4748, hsa-miR-6751-3p, hsa-miR-221-5p, hsa-miR-18b-3p,
hsa-miR-221-3p, hsa-miR-6734-3p, hsa-miR-21-5p, hsa-miR-6511a-5p, hsa-miR-193b-3p, hsa-miR-4670-3p, hsa-miR-940, hsa-miR-4753-3p, hsa-miR-449b-3p, hsa-miR-27a-5p, hsa-miR-296-3p, hsa-miR-4657, hsa-miR-4458, hsa-miR-141-3p, hsa-miR-6788-5p, hsa-miR-548d-5p, hsa-miR-744-5p, hsa-miR-3664-5p, hsa-miR-363-5p, hsa-miR-4673, hsa-miR-3121-3p, hsa-miR-7154-5p, hsa-miR-548ag, hsa-miR-136-5p, hsa-miR-6864-3p,
hsa-miR-4666a-5p, hsa-miR-6516-5p, hsa-miR-6817-5p, hsa-miR-4735-5p, hsa-miR-766-3p, hsa-miR-154-3p, hsa-miR-557, hsa-miR-20a-5p, hsa-miR-4661-5p, hsa-miR-214-3p, hsa-miR-33b-3p, hsa-miR-3689d, hsa-miR-548aw, hsa-miR-3143, hsa-miR-27b-3p, hsa-miR-3613-5p, hsa-miR-612, hsa-miR-423-3p, hsa-miR-5692a, hsa-miR-582-5p, hsa-miR-561-3p, hsa-miR-4768-5p, hsa-miR-145-5p, hsa-miR-607, hsa-miR-4444,
hsa-miR-608, hsa-miR-3646, hsa-miR-10b-3p, hsa-miR-6843-3p, hsa-miR-6778-5p, hsa-miR-4477b, hsa-miR-424-5p, hsa-miR-526b-5p, hsa-miR-23a-3p, hsa-miR-218-5p, hsa-miR-4282, hsa-miR-3675-5p, hsa-miR-661, hsa-let-7f-2-3p, hsa-miR-520h, hsa-miR-3929, hsa-miR-2053, hsa-miR-7515, hsa-miR-2467-3p, hsa-miR-4519, hsa-miR-6750-3p, hsa-miR-6771-5p, hsa-miR-555, hsa-miR-944, hsa-miR-98-3p,
hsa-miR-371b-5p, hsa-miR-377-3p, hsa-miR-760, hsa-let-7b-5p, hsa-miR-6778-3p, hsa-miR-548ay-3p, hsa-miR-578, hsa-miR-19b-3p, hsa-miR-7154-3p, hsa-miR-429, hsa-miR-6833-3p, hsa-miR-6514-5p, hsa-miR-129-1-3p, hsa-miR-5586-3p, hsa-miR-208b-3p, hsa-miR-1179, hsa-miR-4540, hsa-miR-455-3p, hsa-miR-7-5p, hsa-miR-1228-3p, hsa-miR-8070, hsa-miR-3135a, hsa-miR-650, hsa-miR-335-3p, hsa-miR-4755-5p,
hsa-miR-7160-5p, hsa-miR-601, hsa-miR-5696, hsa-miR-9-3p, hsa-miR-9-5p, hsa-miR-6802-3p, hsa-miR-3150b-3p, hsa-miR-32-3p, hsa-miR-6793-5p, hsa-miR-629-5p, hsa-miR-2276-5p, hsa-let-7a-2-3p, hsa-miR-3941, hsa-miR-487a-3p, hsa-miR-1296-5p, hsa-miR-509-3p, hsa-miR-4635, hsa-miR-7156-3p, hsa-miR-222-3p, hsa-miR-216a-3p, hsa-miR-4474-3p, hsa-miR-421, hsa-miR-2117, hsa-miR-5585-3p, hsa-let-7c-3p,
hsa-miR-3529-3p, hsa-miR-507, hsa-miR-4716-5p, hsa-miR-200a-3p, hsa-miR-208a-3p, hsa-miR-939-3p, hsa-miR-153-5p, hsa-miR-4724-5p, hsa-miR-369-3p, hsa-miR-580-3p, hsa-miR-6808-5p, hsa-miR-450a-1-3p, hsa-miR-8059, hsa-miR-26a-1-3p, hsa-miR-3117-3p, hsa-miR-3679-3p, hsa-miR-769-5p, hsa-let-7i-3p, hsa-miR-3187-5p, hsa-miR-1185-1-3p, hsa-miR-4776-3p, hsa-miR-92a-1-5p, hsa-miR-513c-3p, hsa-miR-6853-3p, hsa-miR-1260b,
hsa-miR-375-3p, hsa-miR-6783-5p, hsa-miR-6730-5p, hsa-miR-433-3p, hsa-miR-302b-3p, hsa-miR-199a-5p, hsa-miR-331-3p, hsa-miR-6747-5p, hsa-miR-3161, hsa-miR-4668-3p, hsa-miR-3927-3p, hsa-miR-181a-5p, hsa-miR-548ar-3p, hsa-miR-5590-5p, hsa-miR-5699-3p, hsa-miR-6892-3p, hsa-miR-2909, hsa-miR-4426, hsa-miR-210-3p, hsa-miR-3671, hsa-miR-4644, hsa-miR-29b-2-5p, hsa-miR-451b, hsa-miR-5684, hsa-miR-575,
hsa-miR-4683, hsa-miR-766-5p, hsa-miR-28-3p, hsa-miR-200c-3p, hsa-miR-1-3p, hsa-miR-6507-3p, hsa-miR-6508-3p, hsa-miR-34c-5p, hsa-miR-1302, hsa-miR-143-5p, hsa-miR-133a-3p, hsa-miR-190a-3p, hsa-miR-200b-5p, hsa-miR-34c-3p, hsa-miR-125a-5p, hsa-miR-4257, hsa-miR-4425, hsa-miR-664a-3p, hsa-miR-519d-3p, hsa-miR-6848-3p, hsa-miR-4643, hsa-miR-3681-5p, hsa-miR-6783-3p, hsa-miR-500a-5p, hsa-miR-548g-5p,
hsa-miR-362-3p, hsa-miR-3975, hsa-miR-5704, hsa-miR-139-5p, hsa-miR-936, hsa-miR-513b-5p, hsa-miR-1295b-3p, hsa-miR-5692b, hsa-miR-599, hsa-miR-4695-5p, hsa-miR-542-5p, hsa-miR-6078, hsa-miR-194-3p, hsa-miR-4763-3p, hsa-miR-370-5p, hsa-miR-5006-5p, hsa-miR-200b-3p, hsa-miR-4310, hsa-miR-4507, hsa-miR-623, hsa-miR-3622a-5p, hsa-miR-409-3p, hsa-miR-1233-5p, hsa-miR-6772-3p, hsa-miR-6851-5p,
hsa-miR-513a-3p, hsa-miR-548ai, hsa-miR-124-3p, hsa-miR-199a-3p, hsa-miR-503-5p, hsa-miR-3134, hsa-miR-33b-5p, hsa-miR-182-5p, hsa-miR-4681, hsa-miR-876-5p, hsa-miR-148b-3p, hsa-miR-670-5p, hsa-miR-3127-5p, hsa-miR-142-3p, hsa-miR-593-3p, hsa-miR-6871-5p, hsa-miR-16-2-3p, hsa-miR-1468-3p, hsa-miR-512-5p, hsa-miR-30e-5p, hsa-miR-505-5p, hsa-miR-144-5p, hsa-miR-485-5p, hsa-miR-4781-3p, hsa-miR-4760-3p,
hsa-miR-20b-5p, hsa-let-7d-5p, hsa-miR-1825, hsa-miR-4460, hsa-miR-4524b-5p, hsa-miR-3672, hsa-miR-873-3p, hsa-miR-4305, hsa-miR-3907, hsa-miR-29b-3p, hsa-miR-454-3p, hsa-miR-513a-5p, hsa-miR-128-1-5p, hsa-miR-941, hsa-miR-4252, hsa-miR-888-5p, hsa-miR-520c-3p, hsa-miR-1915-3p, hsa-miR-377-5p, hsa-miR-4638-3p, hsa-miR-6812-3p, hsa-miR-5196-5p, hsa-miR-590-3p, hsa-miR-130b-3p, hsa-miR-3189-3p,
hsa-miR-3613-3p, hsa-miR-624-5p, hsa-miR-8085, hsa-miR-193a-5p, hsa-miR-570-3p, hsa-miR-1343-3p, hsa-miR-576-5p, hsa-miR-4684-5p, hsa-miR-1285-3p, hsa-miR-3680-3p, hsa-miR-6763-5p, hsa-miR-6764-5p, hsa-miR-4465, hsa-miR-1227-5p, hsa-miR-548n, hsa-miR-148a-3p, hsa-miR-6770-5p, hsa-miR-6839-3p, hsa-miR-1237-3p, hsa-miR-1277-5p, hsa-miR-32-5p, hsa-miR-6504-3p, hsa-miR-1185-2-3p, hsa-miR-4747-3p, hsa-miR-140-3p,
hsa-miR-30c-5p, hsa-miR-3175, hsa-miR-1247-3p, hsa-miR-4749-5p, hsa-miR-6857-5p, hsa-miR-152-3p, hsa-miR-532-3p, hsa-miR-877-5p, hsa-miR-345-3p, hsa-miR-96-5p, hsa-miR-3913-5p, hsa-miR-1910-3p, hsa-miR-411-5p, hsa-miR-4251, hsa-miR-4464, hsa-miR-5008-5p, hsa-miR-4664-5p, hsa-miR-5007-5p, hsa-miR-6819-5p, hsa-miR-3688-3p, hsa-miR-1290, hsa-miR-99a-5p, hsa-miR-1226-3p, hsa-miR-571, hsa-miR-8082,
hsa-miR-3675-3p, hsa-miR-1976, hsa-miR-497-5p, hsa-miR-6878-5p, hsa-miR-3678-3p, hsa-miR-6895-5p, hsa-miR-212-5p, hsa-miR-520g-3p, hsa-miR-3139, hsa-miR-4279, hsa-miR-6840-3p, hsa-miR-3940-3p, hsa-miR-513c-5p, hsa-miR-4756-3p, hsa-miR-6785-5p, hsa-miR-3973, hsa-miR-510-3p, hsa-miR-548am-3p, hsa-miR-6504-5p, hsa-miR-3940-5p, hsa-miR-3166, hsa-let-7e-5p, hsa-miR-4789-3p, hsa-miR-7160-3p, hsa-miR-6507-5p,
hsa-miR-8075, hsa-miR-330-3p, hsa-miR-665, hsa-miR-425-3p, hsa-miR-675-3p, hsa-miR-1253, hsa-miR-4753-5p, hsa-miR-3910, hsa-miR-1180-3p, hsa-miR-6886-3p, hsa-miR-3622a-3p, hsa-miR-4769-3p, hsa-miR-8076, hsa-let-7i-5p, hsa-miR-3606-3p, hsa-miR-548x-5p, hsa-miR-4804-3p, hsa-miR-302c-5p, hsa-miR-3140-5p, hsa-miR-182-3p, hsa-miR-19a-3p, hsa-miR-299-5p, hsa-miR-6739-5p, hsa-miR-3683, hsa-miR-126-3p,
hsa-miR-6784-5p, hsa-miR-6827-3p, hsa-miR-520a-5p, hsa-miR-593-5p, hsa-miR-514a-5p, hsa-miR-7844-5p, hsa-miR-6797-5p, hsa-miR-6740-5p, hsa-miR-525-5p, hsa-miR-3185, hsa-miR-30b-3p, hsa-miR-548o-3p, hsa-miR-3174, hsa-miR-342-5p, hsa-miR-6858-3p, hsa-miR-4742-5p, hsa-miR-602, hsa-miR-935, hsa-miR-6866-3p, hsa-miR-6746-5p, hsa-miR-137-3p, hsa-miR-3617-5p, hsa-miR-4715-5p, hsa-let-7f-1-3p, hsa-miR-4735-3p,
hsa-miR-556-3p, hsa-miR-122b-5p, hsa-miR-1266-3p, hsa-miR-5680, hsa-miR-6855-5p, hsa-miR-3065-3p, hsa-miR-193a-3p, hsa-miR-4423-3p, hsa-miR-6765-3p, hsa-miR-3190-5p, hsa-miR-3918, hsa-miR-3132, hsa-miR-6505-5p, hsa-miR-339-5p, hsa-miR-302d-3p, hsa-miR-154-5p, hsa-miR-4256, hsa-miR-6779-5p, hsa-miR-6086, hsa-miR-3689a-3p, hsa-miR-554, hsa-miR-520d-3p, hsa-miR-6889-5p, hsa-miR-519e-5p, hsa-miR-6787-3p,
hsa-miR-6771-3p, hsa-miR-1207-3p, hsa-miR-1827, hsa-miR-6731-5p, hsa-miR-496, hsa-miR-5697, hsa-miR-590-5p, hsa-miR-6814-5p, hsa-miR-6737-5p, hsa-miR-6831-5p, hsa-miR-646, hsa-miR-4496, hsa-miR-1270, hsa-miR-4703-5p, hsa-miR-4649-3p, hsa-miR-6849-3p, hsa-miR-4480, hsa-miR-615-3p, hsa-miR-195-5p, hsa-miR-222-5p, hsa-miR-767-3p, hsa-miR-4530, hsa-miR-4653-3p, hsa-miR-6818-3p, hsa-miR-299-3p,
hsa-miR-5189-5p, hsa-miR-6077, hsa-miR-3148, hsa-miR-449a, hsa-miR-2113, hsa-miR-3925-3p, hsa-miR-130a-5p, hsa-miR-28-5p, hsa-miR-4435, hsa-miR-6865-3p, hsa-miR-4695-3p, hsa-miR-765, hsa-miR-1193, hsa-miR-6833-5p, hsa-miR-505-3p, hsa-miR-579-3p, hsa-miR-205-5p, hsa-miR-301a-3p, hsa-miR-873-5p, hsa-miR-642a-5p, hsa-let-7b-3p, hsa-let-7a-3p, hsa-miR-101-5p, hsa-miR-22-3p, hsa-miR-4265,
hsa-miR-5010-3p, hsa-miR-99b-5p, hsa-miR-651-3p, hsa-miR-376c-3p, hsa-miR-519d-5p, hsa-miR-374a-5p, hsa-miR-192-5p, hsa-miR-3690, hsa-miR-6134, hsa-miR-27a-3p, hsa-miR-5187-3p, hsa-miR-6124, hsa-miR-613, hsa-miR-4762-5p, hsa-miR-1249-5p, hsa-miR-126-5p, hsa-miR-26b-5p, hsa-miR-2278, hsa-miR-4789-5p, hsa-miR-606, hsa-miR-3692-3p, hsa-miR-10a-5p, hsa-miR-7-2-3p, hsa-miR-6837-3p, hsa-miR-614,
hsa-miR-5583-5p, hsa-miR-664b-3p, hsa-miR-548aa, hsa-miR-4731-3p, hsa-miR-223-5p, hsa-miR-634, hsa-miR-212-3p, hsa-miR-497-3p, hsa-miR-181c-5p, hsa-miR-6131, hsa-miR-1178-3p, hsa-miR-412-3p, hsa-miR-4533, hsa-miR-4479, hsa-miR-6759-5p, hsa-miR-302c-3p, hsa-miR-150-5p, hsa-miR-1236-3p, hsa-miR-155-5p, hsa-miR-5699-5p, hsa-miR-4296, hsa-miR-3074-3p, hsa-miR-466, hsa-miR-197-3p, hsa-miR-588,
hsa-miR-1199-5p, hsa-miR-515-5p, hsa-miR-3612, hsa-miR-26a-5p, hsa-miR-3184-3p, hsa-miR-33a-3p, hsa-miR-483-3p, hsa-miR-6748-3p, hsa-miR-25-3p, hsa-miR-655-5p, hsa-miR-5007-3p, hsa-miR-4640-3p, hsa-miR-383-5p, hsa-miR-4651, hsa-miR-508-5p, hsa-miR-29a-5p, hsa-miR-152-5p, hsa-miR-6728-5p, hsa-miR-24-1-5p, hsa-miR-499a-5p, hsa-miR-197-5p, hsa-miR-520a-3p, hsa-miR-30a-5p, hsa-miR-1273h-5p, hsa-miR-509-5p,
hsa-miR-4755-3p, hsa-miR-7155-3p, hsa-miR-215-5p, hsa-miR-2682-3p, hsa-miR-6880-5p, hsa-miR-3162-5p, hsa-miR-4640-5p, hsa-miR-6776-3p, hsa-miR-6752-3p, hsa-miR-6747-3p, hsa-miR-143-3p, hsa-miR-6849-5p, hsa-miR-6881-5p, hsa-miR-130a-3p, hsa-miR-4514, hsa-miR-4432, hsa-miR-409-5p, hsa-miR-6890-5p, hsa-miR-24-3p, hsa-miR-346, hsa-miR-1224-3p, hsa-miR-620, hsa-miR-3188, hsa-miR-6837-5p, hsa-miR-340-5p,
hsa-miR-520b-3p, hsa-miR-641, hsa-miR-4794, hsa-miR-548c-3p, hsa-miR-640, hsa-miR-1293, hsa-miR-98-5p, hsa-miR-4787-3p, hsa-miR-5584-5p, hsa-miR-6165, hsa-miR-6810-5p, hsa-miR-8057, hsa-miR-146b-5p, hsa-miR-887-5p, hsa-miR-4772-3p, hsa-miR-1207-5p, hsa-miR-504-5p, hsa-miR-645, hsa-miR-580-5p, hsa-miR-5589-3p, hsa-miR-450b-5p, hsa-miR-1250-3p, hsa-miR-301b-5p, hsa-miR-6888-3p, hsa-miR-4779,
hsa-miR-2110, hsa-miR-548t-5p, hsa-miR-1264, hsa-miR-92a-3p, hsa-miR-663a, hsa-miR-3158-5p, hsa-miR-3611, hsa-miR-373-3p, hsa-miR-1271-5p, hsa-miR-4311, hsa-miR-5002-5p, hsa-miR-6748-5p, hsa-miR-425-5p, hsa-miR-340-3p, hsa-miR-2681-5p, hsa-miR-4747-5p, hsa-miR-520d-5p, hsa-miR-3922-5p, hsa-miR-498-5p, hsa-miR-7856-5p, hsa-miR-3160-5p, hsa-miR-548u, hsa-miR-4647, hsa-miR-374b-3p, hsa-miR-548ap-3p,
hsa-miR-3916, hsa-miR-5694, hsa-miR-1252-5p, hsa-miR-196b-5p, hsa-miR-6083, hsa-miR-519a-3p, hsa-miR-567, hsa-miR-15a-3p, hsa-miR-329-3p, hsa-miR-4298, hsa-miR-4784, hsa-miR-302a-5p, hsa-miR-892b, hsa-miR-526b-3p, hsa-miR-4676-5p, hsa-miR-6890-3p, hsa-miR-224-5p, hsa-miR-4761-5p, hsa-miR-6739-3p, hsa-miR-3160-3p, hsa-miR-2277-3p, hsa-miR-6782-3p, hsa-miR-6852-5p, hsa-miR-4518, hsa-miR-524-5p,
hsa-miR-4667-3p, hsa-miR-1297, hsa-miR-3120-5p, hsa-miR-510-5p, hsa-miR-384, hsa-miR-3664-3p, hsa-miR-564, hsa-miR-146b-3p, hsa-miR-548x-3p, hsa-miR-103b, hsa-miR-5571-5p, hsa-miR-6766-5p, hsa-miR-4659b-5p, hsa-miR-7162-3p, hsa-miR-380-3p, hsa-miR-548e-3p, hsa-miR-1323, hsa-miR-3190-3p, hsa-miR-7703, hsa-miR-1-5p, hsa-miR-6796-5p, hsa-miR-3128, hsa-miR-7106-5p, hsa-miR-203a-3p, hsa-miR-3125,
hsa-miR-2052, hsa-miR-4686, hsa-miR-1914-5p, hsa-miR-493-3p, hsa-miR-4537, hsa-miR-3974, hsa-miR-5582-5p, hsa-miR-2467-5p, hsa-miR-216b-3p, hsa-miR-4260, hsa-miR-4771, hsa-miR-18a-3p, hsa-miR-15b-5p, hsa-miR-4433a-3p, hsa-miR-30d-5p, hsa-miR-6826-5p, hsa-miR-188-5p, hsa-miR-5004-3p, hsa-miR-548ae-3p, hsa-miR-34b-5p, hsa-miR-103a-2-5p, hsa-miR-4659a-5p, hsa-miR-5695, hsa-miR-4323, hsa-miR-548aq-3p,
hsa-miR-6894-5p, hsa-miR-18a-5p, hsa-miR-5585-5p, hsa-miR-616-5p, hsa-miR-520e-3p, hsa-miR-6750-5p, hsa-miR-301a-5p, hsa-miR-4706, hsa-miR-708-5p, hsa-miR-7157-5p, hsa-miR-511-3p, hsa-miR-6757-5p, hsa-miR-4534, hsa-miR-548at-3p, hsa-miR-664a-5p, hsa-miR-3926, hsa-miR-149-3p, hsa-miR-519e-3p, hsa-miR-16-5p, hsa-miR-6895-3p, hsa-miR-3133, hsa-miR-217-5p, hsa-miR-3650, hsa-miR-4421, hsa-miR-8060,
hsa-miR-144-3p, hsa-miR-770-5p, hsa-miR-548aj-5p, hsa-miR-7849-3p, hsa-miR-6832-3p, hsa-miR-5192, hsa-miR-5195-3p, hsa-miR-5087, hsa-let-7c-5p, hsa-miR-4687-5p, hsa-miR-8086, hsa-miR-363-3p, hsa-miR-7-1-3p, hsa-miR-4726-5p, hsa-miR-7977, hsa-miR-6515-3p, hsa-miR-1260a, hsa-miR-6720-5p, hsa-miR-106b-5p, hsa-miR-3689c, hsa-miR-6506-5p, hsa-miR-181d-5p, hsa-miR-4446-5p, hsa-miR-548e-5p, hsa-miR-6777-5p,
hsa-miR-3195, hsa-miR-15a-5p, hsa-miR-6512-3p, hsa-miR-6781-3p, hsa-miR-6815-3p, hsa-miR-6838-5p, hsa-miR-6828-3p, hsa-miR-133a-5p, hsa-miR-4269, hsa-miR-4708-3p, hsa-miR-135a-5p, hsa-miR-6732-3p, hsa-miR-4666a-3p, hsa-miR-4268, hsa-miR-185-5p, hsa-miR-30c-1-3p, hsa-miR-4761-3p, hsa-miR-4797-5p, hsa-miR-125a-3p, hsa-miR-298, hsa-miR-4768-3p, hsa-miR-300, hsa-miR-6893-5p, hsa-miR-198, hsa-miR-548t-3p,
hsa-miR-383-3p, hsa-miR-548as-3p, hsa-miR-3666, hsa-miR-4727-3p, hsa-miR-3130-3p, hsa-miR-3924, hsa-miR-6883-5p, hsa-miR-320c, hsa-miR-6756-5p, hsa-miR-519b-3p, hsa-miR-3150a-3p, hsa-miR-3129-5p, hsa-miR-759, hsa-miR-367-3p, hsa-miR-2277-5p, hsa-miR-5683, hsa-miR-3147, hsa-miR-4524b-3p
